Relations of Homo sapiens SPIN2B in curated interaction databases, through Pathway Commons

SPIN2B interacts with ARHGAP39 (IntAct/BioGRID) [PMID 26186194, 28514442, 33961781]; CGGBP1 (IntAct/BioGRID) [PMID 26186194, 28514442, 33961781]; DAXX (IntAct/BioGRID) [PMID 26186194, 28514442, 33961781]; DEFB107A (BioGRID) [PMID 33961781]; DEFB107B (BioGRID) [PMID 33961781]; GALNS (BioGRID) [PMID 33961781]; H2AC11 (BioGRID) [PMID 26186194]; H2AC13 (BioGRID) [PMID 26186194]; H2AC15 (BioGRID) [PMID 26186194]; H2AC16 (BioGRID) [PMID 26186194]; H2AC17 (BioGRID) [PMID 26186194]; H2AC21 (BioGRID) [PMID 26186194]; H2BC11 (BioGRID) [PMID 26186194]; LAMP2 (IntAct) [PMID 32814053]; MAPT (IntAct) [PMID 35063084]; MCM2 (IntAct/BioGRID) [PMID 26186194, 28514442, 33961781]; MCM4 (BioGRID) [PMID 26186194]; MCM6 (IntAct/BioGRID) [PMID 26186194, 28514442]; MN1 (BioGRID) [PMID 31839203]; PABIR2 (IntAct/BioGRID) [PMID 26186194, 28514442, 33961781]; PARP2 (IntAct/BioGRID) [PMID 26186194, 28514442, 33961781]; PFDN1 (BioGRID) [PMID 33961781]; PFDN4 (IntAct/BioGRID) [PMID 28514442, 33961781]; SH3GLB1 (IntAct) [PMID 32814053]; SPIN1 (IntAct/BioGRID) [PMID 26186194, 28514442, 33961781].
SPIN2B interacts with SPINDOC (IntAct/BioGRID) [PMID 26186194, 28514442, 33961781]; SSRP1 (IntAct/BioGRID) [PMID 26186194, 28514442]; SUPT16H (IntAct/BioGRID) [PMID 26186194, 28514442, 33961781]; TOPORS (IntAct/BioGRID) [PMID 26186194, 28514442, 33961781]; UBR7 (IntAct/BioGRID) [PMID 26186194, 28514442, 33961781]; WDHD1 (IntAct/BioGRID) [PMID 26186194, 28514442, 33961781]; WDR76 (BioGRID) [PMID 26186194, 31353912]; XPC (IntAct/BioGRID) [PMID 26186194, 28514442, 33961781]; XPNPEP1 (IntAct/BioGRID) [PMID 26186194, 28514442, 33961781]; YRDC (IntAct/BioGRID) [PMID 26186194, 28514442, 33961781]; ZRANB1 (BioGRID) [PMID 35944360].